Set: protein localization to membrane
Species: Homo sapiens
Database: Harmonizome dataset GO Biological Process Annotations 2015
Description: A process in which a protein is transported to, or maintained in, a specific location in a membrane. (Gene Ontology, GO_0072657)
Link: http://amigo.geneontology.org/amigo/term/GO:0072657
Set type: biological process

Genes (309):
SEC11A CPE ZDHHC23 VAMP3 CHMP4A SEC11C RPL27 MAGI2 NLGN2 OGA SEC61G JSRP1 WDR19 SPCS2 FGF13 APOE RAB10 RPL12 SRP14 LRRTM4 ITGA4 SPCS1 PLEKHF1 CAV3 LRP4
CLIP1 MYADM C2CD5 SDCBP FERMT2 ATP1B3 SHANK3 RPL24 RAB8A RPL26L1 AGRN RPL13A CDK5 OPTN GAS6 GOLPH3 RPS11 ZFYVE27 DDOST RPL19 RAB3D RAB3A ADIPOQ PEX3 ARFRP1
RAP2A DPP6 RPN2 CHMP4B GPR158 RPS20 HSPA4 KCNIP4 RPS28 PEX26 RPS7 BSG PICK1 DLG4 OSBPL8 SEC63 ANK3 ZDHHC22 ATG3 ITGB1BP1 BAG4 TSC2 RPL34 RPL3 RPL37
RPS24 RPL13 KIF13A RPS15 AP3D1 GOLGA4 RAMP2 RAB26 RELN GPHN NCF1 PIGW RPL31 SRP54 FCHO2 RPS3A CACNA1A ATP1B1 LIN7C RAB15 MADCAM1 RPL5 PACS2 PRKCI RFTN1
RPS14 RPL32 RAB3C ATG4A RPN1 TESC RPL10 RAB8B PEX5 RPL10A RTP4 RPL28 RPLP1 TIMM9 RPL15 RPL4 MYO1C RAPSN ITGB2 GOLGA7 RPS6 DPP10 CD24 RPL38 RPL6
CDH1 CHM SH3PXD2B RER1 DOK7 RPL9 SCN3B RPL14 INPP5K SRPRB MICALL1 NRXN2 RPS23 RPS10 SSR3 MACF1 IFT122 DLG2 LIN7B SAMM50 HPS6 REEP2 RPS25 RPS2 RPS27
PIP5K1A RPLP2 TNIK RAB40AL MYL12A MAP7 GCC2 FCER1G RPL7A HGS VAMP4 PRKCZ MUSK ANK1 RPLP0 RPL3L RAB40C SSR4 RPS9 RPL8 RPS15A RPS13 RPSA RAC1 ATG4C
PPIL2 SSNA1 ADORA1 P2RY1 RPS21 ARL6IP1 RAB3B VAMP5 NLGN1 SYS1 NME7 RPL23 SSR2 ITGB7 RPS5 RPL35 RPL11 PIGR RPS12 RPL7 RPS18 FLNA RPL27A PACSIN1 VAMP2
RPS27A HSP90AA1 TMED2 SEC61B PRKG2 RPS3 CACNB1 RABGEF1 EHD3 SRP9 RAB31 KCNIP3 RAPGEF6 RPL29 RPS4Y1 RPL35A ABCA12 SEC61A1 ETV5 CALCR PEX19 RTP3 EPB41L3 RPL39 RPS4X
RPS19 EHD2 ICMT ATG4B AMN NKD2 ATG4D RPL36A CAV1 PEX16 MYO5A AKT2 PARD3 KRT18 SSR1 TIMM10 ANK2 RAB3IP RPL30 CRB3 RAB40A SEC62 RPL37A PALM EMP2
UBA52 RPL21 LIN7A RPS29 RPL22 NSF VAMP7 SPTBN1 RPL18A ARL6 LRRC4 DLG1 SUMO1 RAB34 RAMP3 RAB40B SRP72 RPL36 RAB11A DLG3 PDZD11 SYNGAP1 BBS2 SRP68 PAK1
TRAM1 RPL23A RAB38 CAPN3 DVL1 NRXN1 RAPGEF2 TIMM22 NDUFA13 BLZF1 TAOK2 PTCH1 STXBP1 RPS8 GRIK2 RPL18 RAB12 DENND4C RPL26 RPS16 ITGAL SRPRA PACS1 RAB37 ANXA2
DNAJA3 BBS1 GRIK5 RAMP1 SPCS3 RPS17 SRP19 TOMM22 RPL41
